15381369-Table6
Homo sapiens, Harmonizome dataset GeneSigDB Published Gene Signatures

Study: PMID:15381369
Link: http://genesigdb.org/genesigdb/signaturedetail.jsp?signatureId=15381369-Table6
Set type: PubMedID
Association: gene-PubMedID associations by PubMedID of publication reporting gene signature
Measurement: association by data aggregation

Genes (35):
- ADA (adenosine deaminase)
- ALDH5A1 (aldehyde dehydrogenase 5 family member A1)
- APOL1 (apolipoprotein L1)
- APOL2 (apolipoprotein L2)
- C1S (complement C1s)
- C3 (complement C3)
- CA2 (carbonic anhydrase 2)
- CEACAM6 (CEA cell adhesion molecule 6)
- CLDN17 (claudin 17)
- DSG1 (desmoglein 1)
- FYB1 (FYN binding protein 1)
- GPX3 (glutathione peroxidase 3)
- HPGD (15-hydroxyprostaglandin dehydrogenase)
- ID4 (inhibitor of DNA binding 4)
- IFI44 (interferon induced protein 44)
- IFITM1 (interferon induced transmembrane protein 1)
- IGFBP7 (insulin like growth factor binding protein 7)
- IGKC (immunoglobulin kappa constant)
- IGLJ3 (immunoglobulin lambda joining 3)
- KRT4 (keratin 4)
- LGALS1 (galectin 1)
- MAL (mal, T cell differentiation protein (MAL blood group))
- MMP1 (matrix metallopeptidase 1)
- NPR3 (natriuretic peptide receptor 3)
- NRG1 (neuregulin 1)
- PAPSS2 (3'-phosphoadenosine 5'-phosphosulfate synthase 2)
- PPP1R3C (protein phosphatase 1 regulatory subunit 3C)
- SCEL (sciellin)
- SKIL (SKI like proto-oncogene)
- SPRR3 (small proline rich protein 3)
- TGM3 (transglutaminase 3)
- TLR2 (toll like receptor 2)
- TSPAN2 (tetraspanin 2)
- UBD (ubiquitin like modifier D)
- UCP2 (uncoupling protein 2)
